LSM11 (Homo sapiens): relations recorded in curated interaction databases

LSM11 interacts with AHCY (IntAct) [PMID 28877994]; ARHGAP36 (IntAct/BioGRID) [PMID 32203420]; ATL2 (IntAct/BioGRID) [PMID 26496610]; CLNS1A (BioGRID) [PMID 16087681, 35271311]; COIL (BioGRID) [PMID 34079125]; CTTN (IntAct) [PMID 28877994]; DDX20 (IntAct/BioGRID) [PMID 28514442, 33961781]; ELAVL1 (BioGRID) [PMID 19322201]; ESR1 (IntAct/BioGRID) [PMID 31527615]; ESR2 (BioGRID) [PMID 29509190]; FOSL2 (IntAct/BioGRID) [PMID 26496610]; FTL (BioGRID) [PMID 33961781]; GEMIN5 (IntAct/BioGRID) [PMID 26496610]; GEMIN7 (IntAct/BioGRID) [PMID 26496610, 33961781]; GPSM2 (IntAct/BioGRID) [PMID 26496610]; HIF1AN (IntAct/BioGRID) [PMID 26972000]; ILK (IntAct/BioGRID) [PMID 26496610]; KRAS (IntAct/BioGRID) [PMID 26496610]; LSM1 (BioGRID) [PMID 29395067]; LSM10 (HPRD) [PMID 12975319]; LSM2 (BioGRID) [PMID 29395067]; MIR10B (BioGRID) [PMID 28431233]; MIR128-1 (BioGRID) [PMID 28431233]; MIR20A (BioGRID) [PMID 28431233]; MIRLET7A1 (BioGRID) [PMID 28431233].
LSM11 interacts with MRPS17 (BioGRID) [PMID 33961781]; MRPS25 (BioGRID) [PMID 33961781]; MRPS26 (BioGRID) [PMID 33961781]; NAPA (IntAct) [PMID 28877994]; NAPG (IntAct) [PMID 28877994]; PHGDH (IntAct) [PMID 28877994]; PIPSL (BioGRID) [PMID 33961781]; PLEKHA7 (IntAct) [PMID 28877994]; PRMT1 (BioGRID) [PMID 34728620]; PRMT5 (BioGRID) [PMID 16087681]; RAB19 (IntAct/BioGRID) [PMID 32296183]; RPN1 (IntAct) [PMID 28877994]; RPRD1B (IntAct) [PMID 28877994]; RPSA (IntAct) [PMID 28877994]; RRBP1 (IntAct) [PMID 28877994]; RSPRY1 (IntAct) [PMID 28877994]; SAFB (IntAct) [PMID 28877994]; SDC4 (IntAct) [PMID 28877994]; SEC13 (IntAct) [PMID 28877994]; SEC23A (IntAct) [PMID 28877994]; SEC23B (IntAct) [PMID 28877994]; SEC24C (IntAct) [PMID 28877994]; SEH1L (IntAct) [PMID 28877994]; SEMA7A (IntAct) [PMID 28877994]; SEPHS1 (IntAct) [PMID 28877994].
LSM11 interacts with SEPTIN2 (IntAct) [PMID 28877994]; SEPTIN7 (IntAct) [PMID 28877994]; SERPINH1 (IntAct) [PMID 28877994]; SET (IntAct) [PMID 28877994]; SETD1A (IntAct) [PMID 28877994]; SF1 (IntAct) [PMID 28877994]; SFPQ (IntAct) [PMID 28877994]; SGF29 (IntAct) [PMID 28877994]; SGTA (IntAct) [PMID 28877994]; SH3GL1 (IntAct) [PMID 28877994]; SH3KBP1 (IntAct) [PMID 28877994]; SHKBP1 (IntAct) [PMID 28877994]; SIPA1L3 (IntAct) [PMID 28877994]; SLBP (IntAct) [PMID 28877994]; SMN1 (IntAct/BioGRID/HPRD) [PMID 12975319, 16087681, 19928837, 28877994, 35271311]; SMN2 (IntAct/BioGRID/HPRD) [PMID 12975319, 16087681, 19928837, 28877994, 35271311]; SMTN (IntAct) [PMID 28877994]; SNRNP70 (IntAct) [PMID 28877994]; SNRPB (BioGRID/HPRD) [PMID 12975319, 35271311]; SNRPD1 (HPRD) [PMID 12975319]; SNRPD3 (BioGRID) [PMID 33961781]; SNRPE (IntAct/BioGRID) [PMID 28514442, 33961781]; SNRPF (IntAct/BioGRID) [PMID 28514442, 33961781, 35271311]; SNRPG (BioGRID) [PMID 28514442, 33961781]; SNRPGP15 (IntAct) [PMID 28514442].
LSM11 interacts with SNRPN (IntAct/BioGRID) [PMID 28514442, 33961781]; SNW1 (IntAct) [PMID 28877994]; SNX9 (IntAct) [PMID 28877994]; SORBS1 (IntAct) [PMID 28877994]; SORBS2 (IntAct) [PMID 28877994]; SPINT1 (IntAct) [PMID 28877994]; SPTAN1 (IntAct) [PMID 28877994]; SPTBN1 (IntAct) [PMID 28877994]; SQSTM1 (IntAct) [PMID 28877994]; SRC (IntAct) [PMID 28877994]; SRRM2 (IntAct) [PMID 28877994]; SRRT (IntAct) [PMID 28877994]; SSR1 (IntAct) [PMID 28877994]; STOML2 (IntAct) [PMID 28877994]; STON2 (IntAct) [PMID 28877994]; TAF5L (BioGRID) [PMID 22939629]; TGS1 (IntAct/BioGRID) [PMID 26496610]; TMEM74 (BioGRID) [PMID 33961781]; TOP3A (BioGRID) [PMID 22939629]; WDR77 (BioGRID) [PMID 16087681, 28977470]; XPO1 (BioGRID) [PMID 26673895]; ZNF473 (BioGRID/HPRD) [PMID 12975319]; ZNRD2 (IntAct/BioGRID) [PMID 28514442, 33961781].
LSM11 is in a complex with LSM10 (IntAct/CORUM) [PMID 12975319, 14681455, 15526162, 31819999, 32029631]; SNRPB (IntAct/CORUM) [PMID 12975319, 14681455, 15526162, 31819999, 32029631]; SNRPD3 (IntAct/CORUM) [PMID 12975319, 14681455, 15526162, 31819999, 32029631]; SNRPE (IntAct/CORUM) [PMID 12975319, 14681455, 15526162, 31819999, 32029631]; SNRPF (IntAct/CORUM) [PMID 12975319, 14681455, 15526162, 31819999, 32029631]; SNRPG (IntAct/CORUM) [PMID 12975319, 14681455, 15526162, 31819999, 32029631].